Organism: Homo sapiens
Source: Enrichr library Reactome Pathways 2024
Set type: genes taking part in a curated pathway
Resource: https://reactome.org/download-data

Genes (17):
PNP, NT5E, NUDT18, ADPRM, NUDT1, GDA, XDH, NUDT9, NT5C1B, ITPA, NUDT15, NUDT16, NUDT5, NT5C, NT5C1A, NT5C2, DNPH1

Gene set: Purine Catabolism
